puag-haad
Homo sapiens, Harmonizome dataset CTD Gene-Chemical Interactions

Link: http://ctdbase.org/detail.go?type=chem&acc=C034912
Set type: chemical
Association: gene-chemical associations by manual literature curation
Measurement: association by literature curation

Genes (10):
- JUN (Jun proto-oncogene, AP-1 transcription factor subunit)
- MAPK8 (mitogen-activated protein kinase 8)
- MAPK1 (mitogen-activated protein kinase 1)
- MAPK9 (mitogen-activated protein kinase 9)
- NFE2L2 (NFE2 like bZIP transcription factor 2)
- TYR (tyrosinase)
- CASP3 (caspase 3)
- SIRT1 (sirtuin 1)
- MAPK3 (mitogen-activated protein kinase 3)
- HMOX1 (heme oxygenase 1)
